PMC10750282__F3
Homo sapiens, Harmonizome dataset PFOCR Pathway Figure Associations 2024

CGAS-STING Signalling in Metabolic Diseases: from Signalling Networks to Targeted Intervention (Pathway Figure Optical Character Recognition, )

Study: PMC10750282
Link: https://pfocr.wikipathways.org/figures/PMC10750282__F3.html
Set type: pathway
Association: protein-pathway associations extracted from figures in published literature
Measurement: association by literature curation

Genes (15):
- MYD88 (MYD88 innate immune signal transduction adaptor)
- TRAF3 (TNF receptor associated factor 3)
- TLR4 (toll like receptor 4)
- MTOR (mechanistic target of rapamycin kinase)
- TBK1 (TANK binding kinase 1)
- NLRP3 (NLR family pyrin domain containing 3)
- IFNAR1 (interferon alpha and beta receptor subunit 1)
- CGAS (cyclic GMP-AMP synthase)
- IFNAR2 (interferon alpha and beta receptor subunit 2)
- IRS1 (insulin receptor substrate 1)
- IRF3 (interferon regulatory factor 3)
- TRAF6 (TNF receptor associated factor 6)
- ULK1 (unc-51 like autophagy activating kinase 1)
- AIM2 (absent in melanoma 2)
- SQSTM1 (sequestosome 1)
